meiotic sister chromatid segregation (GO:0045144)
Saccharomyces cerevisiae, YeastEnrichr library GO Biological Process 2018

Set type: genes annotated to a Gene Ontology biological process

Genes (11):
IML3, RDH54, SMC3, SOH1, CSM1, IRC15, SPO13, MMS22, SGO1, IPL1, REC8
